Organism: Sus scrofa
Source: Gene Ontology annotations
Aspect: molecular function
Evidence codes: IBA biological aspect of ancestor; IEA electronic annotation

Genes annotated directly (1):
- PNKP: enables, IEA; IBA

GO term: polynucleotide 3'-phosphatase activity
Catalysis of the reaction: a 3'end (2'-deoxyribonucleotide 3'-phosphate)-DNA + H2O = a 3'-end 2'-deoxyribonucleotide-DNA + phosphate.
Identifier: GO:0046403
Parent terms: is a phosphatase activity
